Organism: Candidozyma auris
Source: Gene Ontology annotations
Aspect: biological process
Evidence codes: IEA electronic annotation

Genes annotated directly (1):
- B9J08_002497: acts upstream of or within, IEA

GO term: negative regulation of attachment of mitotic spindle microtubules to kinetochore
Any process that stops, prevents or reduces the frequency, rate or extent of attachment of spindle microtubules to kinetochore involved in mitotic sister chromatid segregation.
Identifier: GO:1902424
Synonyms: down regulation of attachment of spindle microtubules to kinetochore involved in mitosis; down regulation of attachment of spindle microtubules to kinetochore involved in mitotic sister chromatid segregation; down regulation of attachment of spindle microtubules to mitotic chromosome; down-regulation of attachment of spindle microtubules to kinetochore involved in mitosis; down-regulation of attachment of spindle microtubules to kinetochore involved in mitotic sister chromatid segregation; down-regulation of attachment of spindle microtubules to mitotic chromosome
Parent terms: is a negative regulation of attachment of spindle microtubules to kinetochore; is a regulation of attachment of mitotic spindle microtubules to kinetochore
Regulates: negatively regulates attachment of mitotic spindle microtubules to kinetochore
